Organism: Caenorhabditis elegans
Source: Gene Ontology annotations
Aspect: biological process
Evidence codes: IMP mutant phenotype

Genes annotated directly (2):
- fib-1 (rRNA 2'-O-methyltransferase fibrillarin): involved in, IMP PMID:26492166
- ncl-1 (B box-type domain-containing protein;B-box type zinc finger protein ncl-1;RING-type E3 ubiquitin transferase): involved in, IMP PMID:26492166; IMP PMID:28853436; IMP PMID:8582642; IMP PMID:9508766

GO term: nucleologenesis
A cellular process that results in the biosynthesis of constituent macromolecules, assembly, and arrangement of constituent parts of a nucleolus, a small, dense body one or more of which are present in the nucleus of eukaryotic cells.
Identifier: GO:0017126
Synonyms: nucleolus biogenesis
Parent terms: is a nucleolus organization; is a cellular component biogenesis
